# IL4 (interleukin 4)

Organism: Homo sapiens
Source: TransmiR v3, literature

Activated microRNAs (1):
- hsa-mir-378: PMID 22855601

Repressed microRNAs (1):
- hsa-mir-29a: PMID 20201077
